# AP-2 adaptor complex binding

Organism: Caenorhabditis elegans
Source: Gene Ontology annotations
Aspect: molecular function
Evidence codes: IBA biological aspect of ancestor

Binding to an AP-2 adaptor complex. The AP-2 adaptor complex is a heterotetrameric AP-type membrane coat adaptor complex that consists of alpha, beta2, mu2 and sigma2 subunits and links clathrin to the membrane surface of a vesicle. In at least humans, the AP-2 complex can be heterogeneric due to the existence of multiple subunit isoforms encoded by different alpha genes (alphaA and alphaC).

Genes annotated directly (2):
- gakh-1 (Protein kinase domain-containing protein): enables, IBA
- sel-5 (Serine/threonine-protein kinase sel-5): enables, IBA

Identifier: GO:0035612
Parent terms: is a protein-containing complex binding
